GO term: neuron cell-cell adhesion
Species: Gallus gallus
Database: Gene Ontology annotations
Description: The attachment of a neuron to another cell via adhesion molecules.
Identifier: GO:0007158
Synonyms: neuron adhesion; neuronal cell adhesion
Parent terms: is a cell-cell adhesion
Aspect: biological process
Evidence codes: IBA biological aspect of ancestor; IDA direct assay; IEA electronic annotation; TAS traceable author statement

Genes annotated directly (7):
- ASTN1 (astrotactin 1): involved in, IBA
- CNTN2 (contactin 2): involved in, IDA PMID:7490283
- ITGB2 (integrin subunit beta 2): involved in, IEA
- ASTN2 (astrotactin 2): involved in, IBA
- NRCAM (neuronal cell adhesion molecule): involved in, IDA PMID:7490283
- AGRN (agrin): involved in, TAS PMID:7852425
- RET (ret proto-oncogene): involved in, IEA
